Saccharopinuria Hyperlysinemia II
Rattus norvegicus, SMPDB, Enrichment Map gene sets

Identifier: SMP0000239
Note: members projected from human orthologs

Genes (13):
- Slc25a2 (solute carrier family 25 member 2)
- Echs1 (enoyl-CoA hydratase, short chain 1)
- Aadat (aminoadipate aminotransferase)
- Dld (dihydrolipoamide dehydrogenase)
- Hadh (hydroxyacyl-CoA dehydrogenase)
- Aass (aminoadipate-semialdehyde synthase)
- Dlst (dihydrolipoamide S-succinyltransferase)
- Acat1 (acetyl-CoA acetyltransferase 1)
- Slc7a2 (solute carrier family 7 member 2)
- Aldh7a1 (aldehyde dehydrogenase 7 family, member A1)
- Gcdh (glutaryl-CoA dehydrogenase)
- Dhtkd1 (dehydrogenase E1 and transketolase domain containing 1)
- Pipox (pipecolic acid and sarcosine oxidase)
